GO term: D-ribose metabolic process
Species: Rattus norvegicus
Database: Gene Ontology annotations
Description: The chemical reactions and pathways involving D-ribose (ribo-pentose). As beta-D-ribofuranose, D-ribose forms the glycose group of all ribonucleosides, ribonucleotides and ribonucleic acids, and also of ribose phosphates, various glycosides, some coenzymes and some forms of vitamin B12.
Identifier: GO:0006014
Synonyms: D-ribose metabolism
Parent terms: is a pentose metabolic process
Child terms with annotated genes: D-ribose catabolic process (2)
Aspect: biological process
Evidence codes: IBA biological aspect of ancestor; IEA electronic annotation

Genes annotated directly (2):
- Rbks (ribokinase): involved in, IEA
- Rpia (ribose 5-phosphate isomerase A): involved in, IBA

Further genes annotated to more specific terms (1):
- Nudt5 (nudix hydrolase 5)
